tRNA (guanosine(9)-N1)-methyltransferase activity
Dictyostelium discoideum, Gene Ontology annotations

Catalysis of the reaction: guanosine9 in tRNA + S-adenosyl-L-methionine = H+ + N1-methylguanosine9 in tRNA + S-adenosyl-L-homocysteine.

Identifier: GO:0052905
Synonyms: tRNA (guanine(9)-N(1))-methyltransferase activity; tRNA (guanosine(9)-N(1))-methyltransferase activity; tRNA (guanosine(9)-N1-)-methyltransferase activity
Parent terms: is a tRNA (guanine) methyltransferase activity
Aspect: molecular function
Evidence codes: IEA electronic annotation

Genes annotated directly (2):
- DDB_G0273027 (hypothetical protein): enables, IEA
- DDB_G0274073 (hypothetical protein): enables, IEA
